# gonadotrophin-releasing hormone neuronal migration to the hypothalamus

Organism: Mus musculus
Source: Gene Ontology annotations
Aspect: biological process
Evidence codes: IEA electronic annotation; IGI genetic interaction; IMP mutant phenotype; ISO sequence orthology

The directional movement of a gonadotrophin-releasing hormone producing neuron from the nasal placode to the hypothalamus.

Genes annotated directly (7):
- Ndnf (neuron-derived neurotrophic factor): involved in, IMP PMID:31883645
- Sema3a (sema domain, immunoglobulin domain (Ig), short basic domain, secreted, (semaphorin) 3A): involved in, IMP PMID:21059704
- Plxna3 (plexin A3): involved in, IGI with Plxna1 PMID:31690636
- Nrp1 (neuropilin 1): involved in, IMP PMID:21059704; IEA
- Sema3e (sema domain, immunoglobulin domain (Ig), short basic domain, secreted, (semaphorin) 3E): involved in, IEA; ISO
- Plxna1 (plexin A1): involved in, IGI with Plxna3 PMID:31690636
- Nrp2 (neuropilin 2): involved in, IMP PMID:21059704; IEA

Identifier: GO:0021828
Synonyms: gonadotropin-releasing hormone neuronal migration to the hypothalamus
Parent terms: is a neuron migration; is a hypothalamic tangential migration using cell-axon interactions; part of hypothalamus gonadotrophin-releasing hormone neuron development
